# Abnormal motor nerve conduction velocity

Organism: Homo sapiens
Source: Human Phenotype Ontology gene annotations

Genes with this phenotype in their diseases (5):
- BSCL2 (BSCL2 lipid droplet biogenesis associated, seipin): Distal hereditary motor neuropathy type 5 (ORPHA:139536, very rare); Autosomal dominant spastic paraplegia type 17 (ORPHA:100998, occasional)
- DEGS1 (delta 4-desaturase, sphingolipid 1): leukodystrophy, hypomyelinating, 18 (OMIM:618404, 5/12)
- GARS1 (glycyl-tRNA synthetase 1): Distal hereditary motor neuropathy type 5 (ORPHA:139536, very rare)
- MORC2 (MORC family CW-type zinc finger 2): Autosomal dominant Charcot-Marie-Tooth disease type 2Z (ORPHA:466768, frequent)
- REEP1 (receptor accessory protein 1): Distal hereditary motor neuropathy type 5 (ORPHA:139536, very rare)

Genes in whose patients this phenotype was looked for and not seen (3):
- PPFIA3 (PPFI scaffold protein A3): PPFIA3-related neurodevelopmental disorder (OMIM:621122, 0/1)
- SLC5A7 (solute carrier family 5 member 7): neuronopathy, distal hereditary motor, type 7A (OMIM:158580, 0/14)
- MEGF10 (multiple EGF like domains 10): MEGF10-related myopathy (OMIM:614399, 0/9)

Further genes annotated to more specific terms (64):
AARS1, ARHGAP19, ATP11A, ATXN1, CCT5, CNTNAP1, CTDP1, DCAF8, DNAJC3, DST, EGR2, FBXO38, FDXR, FGD4, FIG4, FXN, GDAP1, GJB1, GJC2, HK1, HPDL, HSPB1, HYCC1, ITPR3, JPH1,
KIF1B, LIG3, LITAF, LMNA, LRSAM1, MED25, MFN2, MPZ, MTMR2, NALCN, NDRG1, NEFL, NOTCH2NLC, PLEKHG5, PMP22, PNKP, POLG, PRPS1, PRX, PTRH2, RAB7A, RRM2B, SACS, SBF2, SCP2,
SETX, SH3TC2, SIGMAR1, SLC12A6, SORD, SPTLC1, SPTLC2, TBC1D20, TDP1, TRIM2, TYMP, UQCRC1, VCP, YARS1

Identifier: HP:0040131
Parent terms: is a Abnormal nerve conduction velocity
Child terms with annotated genes: Decreased motor nerve conduction velocity (65); Motor conduction block (2); Compound motor action potential abnormality (2)
